Gene list: glycosaminoglycan biosynthetic process (GO:0006024)
Species: Caenorhabditis elegans
Database: WormEnrichr library GO Biological Process AutoRIF
Set type: genes linked to the term through PubMed papers that mention both

Genes (20):
dpy-21, unc-6, sqv-1, sqv-5, hse-5, gpn-1, sqv-6, sul-1, zfp-1, sqv-7, lon-2, hst-3.2, chst-1, sax-7, efn-4, rib-2, lin-35, unc-52, sdn-1, hst-3.1
